# abnormal leukocyte migration

Organism: Mus musculus
Source: Mouse Genome Informatics, Mammalian Phenotype annotations of single-gene genotypes

altered ability of blood leukocytes to move within or between different tissues and organs of the body by binding to high endothelial venules (HEV), then tethering and rolling along the luminal aspects of HEV

Genes whose perturbation gives this phenotype (53):
- Adora2b (adenosine A2b receptor): Adora2b<tm1Kra>/Adora2b<tm1Kra> PMID:16823489
- Aoc3 (amine oxidase, copper containing 3): Aoc3<tm1Salm>/Aoc3<tm1Salm> PMID:15664163
- Ccl21a (C-C motif chemokine ligand 21 (serine)): plt/plt PMID:9022021; plt/plt PMID:15302902; plt/plt PMID:16473829
- Ccr10 (C-C motif chemokine receptor 10): Ccr10<tm1Cge>/Ccr10<tm1Cge> PMID:18941222
- Ccr2 (C-C motif chemokine receptor 2): Ccr2<tm1Ifc>/Ccr2<tm1Ifc> PMID:11591787; Ccr2<tm1Mae>/Ccr2<tm1Mae> PMID:21458307
- Ccr7 (C-C motif chemokine receptor 7): Ccr7<tm1Rfor>/Ccr7<tm1Rfor> PMID:10520991; Ccr7<tm1Rfor>/Ccr7<tm1Rfor> PMID:15302902
- Cd44 (CD44 antigen): Cd44<tm1Mak>/Cd44<tm1Mak> PMID:15919379; Cd44<tm1Hbg>/Cd44<tm1Hbg> PMID:10528194; Cd44<tm1Mak>/Cd44<tm1Mak> PMID:12466136; 1 more
- Cdh5 (cadherin 5): Cdh5<tm3(Cdh5/Ctnna1)Dvst>/Cdh5<tm3(Cdh5/Ctnna1)Dvst> PMID:21857650
- Chst2 (carbohydrate sulfotransferase 2): Chst2<tm1Tmu>/Chst2<tm1Tmu> PMID:15175329
- Chst4 (carbohydrate sulfotransferase 4): Chst4<tm1Sdr>/Chst4<tm1Sdr> PMID:11520459; Chst4<tm1Mifu>/Chst4<tm1Mifu> PMID:14593101
- Coro1a (coronin, actin binding protein 1A): Coro1a<tm1Achn>/Coro1a<tm1Achn> PMID:16902139
- Ctsc (cathepsin C): Ctsc<tm1Ley>/Ctsc<tm1Ley> PMID:18292580
- Cttn (cortactin): Cttn<tm1.2Dvst>/Cttn<tm1.2Dvst> PMID:21788407
- Cxcl13 (C-X-C motif chemokine ligand 13): Cxcl13<tm1Mmi>/Cxcl13<tm1Mmi> PMID:12902460
- Cxcr5 (C-X-C motif chemokine receptor 5): Cxcr5<tm1Lipp>/Cxcr5<tm1Lipp> PMID:8978608
- Cytip (cytohesin 1 interacting protein): Cytip<tm1Tes>/Cytip<tm1Tes> PMID:16809763
- Diaph1 (diaphanous related formin 1): Diaph1<tm1.1Sna>/Diaph1<tm1.1Sna> PMID:17682067
- Dock2 (dedicator of cyto-kinesis 2): Dock2<tm1Tsas>/Dock2<tm1Tsas> PMID:11518968
- Esam (endothelial cell-specific adhesion molecule): Esam<tm1Dvst>/Esam<tm1Dvst> PMID:16818677
- Evl (Ena-vasodilator stimulated phosphoprotein): Evl<tm1Lfr>/Evl<tm1Lfr>
- Fut7 (fucosyltransferase 7): Fut7<tm1Jbl>/Fut7<tm1Jbl> PMID:8752218
- Gcnt1 (glucosaminyl (N-acetyl) transferase 1, core 2): Gcnt1<tm1Jxm>/Gcnt1<tm1Jxm> PMID:14593101
- Gpr34 (G protein-coupled receptor 34): Gpr34<tm1.1Shbg>/Gpr34<tm1.1Shbg> PMID:21097509
- Gpsm3 (G-protein signalling modulator 3 (AGS3-like, C. elegans)): Gpsm3<Gt(IST12408A1)Tigm>/Gpsm3<Gt(IST12408A1)Tigm> PMID:23280397
- Icam1 (intercellular adhesion molecule 1): Icam1<tm1Bay>/Icam1<tm1Bay> PMID:7535798
- Itga4 (integrin alpha 4): Itga4<tm1Mshi>/Itga4<tm1Mshi> PMID:18809756
- Itgal (integrin alpha L): Itgal<tm1Hogg>/Itgal<tm1Hogg> PMID:10224287; Itgal<tm1Bll>/Itgal<tm1Bll> PMID:10528208; Itgal<tm1.1Mshi>/Itgal<tm1.1Mshi> PMID:20023213
- Itgam (integrin alpha M): Itgam<tm1Bll>/Itgam<tm1Bll> PMID:10528208
- Itgb2 (integrin beta 2): Itgb2<tm2Bay>/Itgb2<tm2Bay> PMID:10528208
- Itgb7 (integrin beta 7): Itgb7<tm1Mshi>/Itgb7<tm1Mshi> PMID:17786243; Itgb7<tm1Cgn>/Itgb7<tm1Cgn> PMID:17786243
- Ltb4r1 (leukotriene B4 receptor 1): Ltb4r1<tm1Adl>/Ltb4r1<tm1Adl> PMID:10934232
- Nedd9 (neural precursor cell expressed, developmentally down-regulated gene 9): Nedd9<tm1Miku>/Nedd9<tm1Miku> PMID:16148091
- Nkx2-3 (NK2 homeobox 3): Nkx2-3<tm1Hha>/Nkx2-3<tm1Hha> PMID:10790368; Nkx2-3<tm1Rph>/Nkx2-3<tm1Rph> PMID:10926756
- Nlrp12 (NLR family, pyrin domain containing 12): Nlrp12<tm1Jpyt>/Nlrp12<tm1Jpyt> PMID:20861349
- Parp1 (poly (ADP-ribose) polymerase family, member 1): Parp1<tm1Jmdm>/Parp1<tm1Jmdm> PMID:17184942
- Ppbp (pro-platelet basic protein): Ppbp<tm1(KOMP)Vlcg>/Ppbp<tm1(KOMP)Vlcg> PMID:23550035
- Rap1a (Rap1a member of RAS oncogene family): Rap1a<tm1Laaq>/Rap1a<tm1Laaq> PMID:18056377
- Rassf5 (Ras association (RalGDS/AF-6) domain family member 5): Rassf5<tm1Kina>/Rassf5<tm1Kina> PMID:15361866
- Rock1 (Rho-associated coiled-coil containing protein kinase 1): Rock1<tm1Liao>/Rock1<+> PMID:18414683
- S1pr1 (sphingosine-1-phosphate receptor 1): S1pr1<tm1.1Thla>/S1pr1<tm1.1Thla> PMID:20584883
- Sell (selectin, lymphocyte): Sell<tm1Tft>/Sell<tm1Tft> PMID:7534203; Sell<tm1Tft>/Sell<tm1Tft> PMID:11120848; Sell<tm1Pest>/Sell<tm1Pest> PMID:8976188; 1 more
- Selp (selectin, platelet): Selp<tm1Bay>/Selp<tm1Bay> PMID:7535798
- Sgpl1 (sphingosine phosphate lyase 1): Sgpl1<Gt(ROSA)78Sor>/Sgpl1<Gt(ROSA)78Sor> PMID:22781001
- Sh2d3c (SH2 domain containing 3C): Sh2d3c<tm1Lex>/Sh2d3c<tm1Lex> PMID:20505138
- Spp1 (secreted phosphoprotein 1): Spp1<tm1Blh>/Spp1<tm1Blh> PMID:14597759; Spp1<tm1Blh>/Spp1<+> PMID:14597759
- St3gal4 (ST3 beta-galactoside alpha-2,3-sialyltransferase 4): St3gal4<tm1.1Jxm>/St3gal4<tm1.1Jxm> PMID:22700726
- Stat6 (signal transducer and activator of transcription 6): Stat6<tm1Gru>/Stat6<tm1Gru> PMID:11839568
- Stk4 (serine/threonine kinase 4): Stk4<tm1.1Kina>/Stk4<tm1.1Kina> PMID:19339990
- Tbx21 (T-box 21): Tbx21<tm1Glm>/Tbx21<tm1Glm> PMID:20713880
- Tlr2 (toll-like receptor 2): Tlr2<tm1Aki>/Tlr2<tm1Aki> PMID:21458307
- Tlr5 (toll-like receptor 5): Tlr5<tm1Flv>/Tlr5<tm1Flv> PMID:21458307
- Tlr9 (toll-like receptor 9): Tlr9<tm1Aki>/Tlr9<tm1Aki> PMID:21458307
- Vim (vimentin): Vim<tm1Cba>/Vim<tm1Cba> PMID:16429129

Further genes annotated to more specific terms (112):
- Cxcr3 (C-X-C motif chemokine receptor 3)
- Tax1bp1 (Tax1 (human T cell leukemia virus type I) binding protein 1)
- Slc35c1 (solute carrier family 35, member C1)
- Mdk (midkine)
- Ccr5 (C-C motif chemokine receptor 5)
- Pilra (paired immunoglobin-like type 2 receptor alpha)
- F3 (coagulation factor III, tissue factor)
- Lpar6 (lysophosphatidic acid receptor 6)
- Lsp1 (lymphocyte specific 1)
- Mmp28 (matrix metallopeptidase 28 (epilysin))
- Fut4 (fucosyltransferase 4)
- Cd163 (CD163 antigen)
- Cd40lg (CD40 ligand)
- Nos3 (nitric oxide synthase 3, endothelial cell)
- Il4ra (interleukin 4 receptor, alpha)
- Fas (Fas cell surface death receptor)
- Nfe2l2 (nuclear factor, erythroid derived 2, like 2)
- Capn1 (calpain 1)
- Lgals3 (lectin, galactose binding, soluble 3)
- Rab13 (RAB13, member RAS oncogene family)
- Plet1 (placenta expressed transcript 1)
- Tmem102 (transmembrane protein 102)
- Igh-7 (immunoglobulin heavy chain 7 (heavy chain of IgE))
- St3gal6 (ST3 beta-galactoside alpha-2,3-sialyltransferase 6)
- Cnn2 (calponin 2)
- Galnt1 (polypeptide N-acetylgalactosaminyltransferase 1)
- Arhgap45 (Rho GTPase activating protein 45)
- Nos1 (nitric oxide synthase 1, neuronal)
- Dock10 (dedicator of cytokinesis 10)
- Itgb3 (integrin beta 3)
- Adam17 (a disintegrin and metallopeptidase domain 17)
- Ptn (pleiotrophin)
- B4gat1 (beta-1,4-glucuronyltransferase 1)
- Dock11 (dedicator of cytokinesis 11)
- Il33 (interleukin 33)
- Glb1 (galactosidase, beta 1)
- Ccl2 (C-C motif chemokine ligand 2)
- Sele (selectin, endothelial cell)
- Cd36 (CD36 molecule)
- Cdkn1a (cyclin dependent kinase inhibitor 1A)
- Tlr4 (toll-like receptor 4)
- Arhgap25 (Rho GTPase activating protein 25)
- B4galt1 (UDP-Gal:betaGlcNAc beta 1,4- galactosyltransferase, polypeptide 1)
- Gmfg (glia maturation factor, gamma)
- Fpr2 (formyl peptide receptor 2)
- Ptges (prostaglandin E synthase)
- Myo9b (myosin IXb)
- Lrch1 (leucine-rich repeats and calponin homology (CH) domain containing 1)
- Plgrkt (plasminogen receptor, C-terminal lysine transmembrane protein)
- Esm1 (endothelial cell-specific molecule 1)
- Mcoln2 (mucolipin 2)
- Vdr (vitamin D (1,25-dihydroxyvitamin D3) receptor)
- Ndrg2 (N-myc downstream regulated gene 2)
- Rgs1 (regulator of G-protein signaling 1)
- Ccr6 (C-C motif chemokine receptor 6)
- Cmklr1 (chemerin chemokine-like receptor 1)
- Lpar4 (lysophosphatidic acid receptor 4)
- Ccrl2 (C-C motif chemokine receptor-like 2)
- Rel (Rel proto-oncogene, NFKB subunit)
- Pik3cg (phosphatidylinositol-4,5-bisphosphate 3-kinase catalytic subunit gamma)
- Marco (macrophage receptor with collagenous structure)
- S100a4 (S100 calcium binding protein A4)
- Msn (moesin)
- Sphk2 (sphingosine kinase 2)
- Inpp5d (inositol polyphosphate-5-phosphatase D)
- Traf3ip2 (TRAF3 interacting protein 2)
- Ninj1 (ninjurin 1)
- Angptl2 (angiopoietin-like 2)
- Thbd (thrombomodulin)
- Arhgef6 (Rac/Cdc42 guanine nucleotide exchange factor 6)
- Fcer2a (Fc receptor, IgE, low affinity II, alpha polypeptide)
- Hpse (heparanase)
- Cd99l2 (CD99 antigen-like 2)
- Selplg (selectin, platelet (p-selectin) ligand)
- Plec (plectin)
- Ptk2b (PTK2 protein tyrosine kinase 2 beta)
- F2rl1 (F2R like trypsin receptor 1)
- Bmal1 (basic helix-loop-helix ARNT like 1)
- Foxo6 (forkhead box O6)
- Tmem268 (transmembrane protein 268)
- Myo1g (myosin IG)
- Fyb1 (FYN binding protein 1)
- Actn4 (actinin alpha 4)
- S100a9 (S100 calcium binding protein A9 (calgranulin B))
- Mtor (mechanistic target of rapamycin kinase)
- Litaf (LPS-induced TN factor)
- Csf1 (colony stimulating factor 1 (macrophage))
- Lilrb4a (leukocyte immunoglobulin-like receptor, subfamily B, member 4A)
- Cd82 (CD82 antigen)
- Fscn1 (fascin actin-bundling protein 1)
- Ifng (interferon gamma)
- Cx3cr1 (C-X3-C motif chemokine receptor 1)
- Glg1 (golgi apparatus protein 1)
- Flt3l (FMS-like tyrosine kinase 3 ligand)
- Ifngr2 (interferon gamma receptor 2)
- Csf2 (colony stimulating factor 2 (granulocyte-macrophage))
- Ccr1 (C-C motif chemokine receptor 1)
- Trpv2 (transient receptor potential cation channel, subfamily V, member 2)
- Pon2 (paraoxonase 2)
- Plau (plasminogen activator, urokinase)
- Edil3 (EGF-like repeats and discoidin I-like domains 3)
- Pax5 (paired box 5)
- Flt1 (FMS-like tyrosine kinase 1)
- Gpr132 (G protein-coupled receptor 132)
- Dock8 (dedicator of cytokinesis 8)
- Pla2g2d (phospholipase A2, group IID)
- Gnai2 (G protein subunit alpha i2)
- Ppp1r18 (protein phosphatase 1, regulatory subunit 18)
- Plcg2 (phospholipase C, gamma 2)
- Mmp7 (matrix metallopeptidase 7)
- Cd22 (CD22 antigen)
- Mpz (myelin protein zero)

Identifier: MP:0003156
Synonyms: abnormal leucocyte migration; abnormal leucocyte trafficking; abnormal leukocyte trafficking
Parent terms: is a abnormal leukocyte physiology; is a abnormal cell migration
Child terms with annotated genes: abnormal leukocyte adhesion (54); abnormal cellular extravasation (54); abnormal macrophage chemotaxis (56); abnormal lymphocyte chemotaxis (4); abnormal B cell migration (13); impaired leukocyte migration (33); enhanced leukocyte migration (14); abnormal dendritic cell migration (13)
